# PMC3411195-pr300239r Si 001.xls-DOWN-Unnamed 1

Organism: Homo sapiens
Source: Enrichr library Rummagene signatures
Set type: gene sets mined from supplementary tables of open-access papers
Resource: https://rummagene.com/

Labelled down (43):
- FADS2 (fatty acid desaturase 2)
- CROT (carnitine O-octanoyltransferase)
- FDFT1 (farnesyl-diphosphate farnesyltransferase 1)
- NUP50 (nucleoporin 50)
- SLC39A14 (solute carrier family 39 member 14)
- PDCD4 (programmed cell death 4)
- TGOLN2 (trans-golgi network protein 2)
- TRAPPC9 (trafficking protein particle complex subunit 9)
- MCAM (melanoma cell adhesion molecule)
- FADS3 (fatty acid desaturase 3)
- THBS1 (thrombospondin 1)
- TNFRSF10C (TNF receptor superfamily member 10c)
- PSMC6 (proteasome 26S subunit, ATPase 6)
- COL12A1 (collagen type XII alpha 1 chain)
- F3 (coagulation factor III, tissue factor)
- TNFRSF10B (TNF receptor superfamily member 10b)
- RELA (RELA proto-oncogene, NF-kB subunit)
- DARS2 (aspartyl-tRNA synthetase 2, mitochondrial)
- PTPRF (protein tyrosine phosphatase receptor type F)
- SMIM12 (small integral membrane protein 12)
- LAMA3 (laminin subunit alpha 3)
- SH3BP1 (SH3 domain binding protein 1)
- RPLP1 (ribosomal protein lateral stalk subunit P1)
- FN1 (fibronectin 1)
- JAG1 (jagged canonical Notch ligand 1)
- TNFRSF10A (TNF receptor superfamily member 10a)
- SERPINB7 (serpin family B member 7)
- SPRR2G (small proline rich protein 2G)
- SPRR2A (small proline rich protein 2A)
- SPRR2D (small proline rich protein 2D)
- EIF4G3 (eukaryotic translation initiation factor 4 gamma 3)
- SNRPA1 (small nuclear ribonucleoprotein polypeptide A')
- LAMA5 (laminin subunit alpha 5)
- RER1 (retention in endoplasmic reticulum sorting receptor 1)
- FAT1 (FAT atypical cadherin 1)
- GLG1 (golgi glycoprotein 1)
- TGFBI (transforming growth factor beta induced)
- RNF149 (ring finger protein 149)
- SPRR2F (small proline rich protein 2F)
- SPRR2B (small proline rich protein 2B)
- TNFRSF10D (TNF receptor superfamily member 10d)
- ADAMTS1 (ADAM metallopeptidase with thrombospondin type 1 motif 1)
- SPRR2E (small proline rich protein 2E)

Study: PMC3411195
